# methyl-CpG binding

Organism: Homo sapiens
Source: Harmonizome dataset GO Molecular Function Annotations 2025
Set type: molecular function
Association: gene-molecular function associations from curated gene annotations
Measurement: association by literature curation

Interacting selectively and non-covalently with a methylated cytosine/guanine dinucleotide. (Gene Ontology, GO_0008327)

Genes (30):
MBD1, CXXC5, ZBTB33, MBD3L2B, DPEP3, HOXB13, MBD3L1, MECP2, ZBTB21, PRMT1, MBD3L3, LHX4, LRWD1, ZBTB4, CDX2, UHRF1, ERH, CHTOP, MBD3L2, ZBTB38, PRMT5, CXXC4, TET3, ZCWPW1, TET1,
MBD3L4, WDR77, CDX1, MBD3L5, DPEP2

Link: http://amigo.geneontology.org/amigo/term/GO:0008327
